# defense response to symbiont

Organism: Rattus norvegicus
Source: Gene Ontology annotations
Aspect: biological process
Further genes annotated only to more specific terms: 647
Evidence codes: IEA electronic annotation; ISO sequence orthology

Reactions triggered in response to the presence of a symbiont that act to protect or prevent damage to the host.

Genes annotated directly (1):
- Jak2 (Janus kinase 2): involved in, IEA; ISO

Identifier: GO:0140546
Parent terms: is a defense response to other organism
Child terms with annotated genes: antimicrobial humoral response (148); symbiont-induced defense-related programmed cell death (1); innate immune response (576); suppression of symbiont entry into host (1); clearance of foreign intracellular nucleic acids (1)
